Relations of Homo sapiens CCNL2 in MSigDB transcription factor motif sets, through Pathway Commons

CCNL2 has its expression controlled by HNF1A; LEF1; LMO2; MYOD1; MYOG; TCF3.